MCM10 (Saccharomyces cerevisiae): relations recorded in curated interaction databases

MCM10 interacts with ART5 (IntAct) [PMID 17559233]; ATG13 (IntAct) [PMID 17559233]; CCR4 (BioGRID) [PMID 29158339]; CDC21 (IntAct/BioGRID) [PMID 9154825, 22433841, 26686640, 26719337, 28270517, 28510759]; CDC25 (IntAct) [PMID 17559233]; CDC45 (IntAct/BioGRID) [PMID 15201046, 26686640, 27751725, 28510759, 28869037]; CDC7 (BioGRID) [PMID 27751725, 28510759]; CDH1 (IntAct) [PMID 17559233]; CST6 (IntAct/BioGRID) [PMID 16554755]; DBF4 (BioGRID) [PMID 27751725, 28510759]; HLR1 (IntAct) [PMID 17559233]; LRE1 (IntAct) [PMID 17559233]; LSP1 (IntAct) [PMID 17559233]; MAF1 (IntAct) [PMID 17559233]; MCM2 (IntAct/BioGRID) [PMID 9154825, 19917723, 22433841, 26686640, 26719337, 27751725 and 2 more]; MCM3 (IntAct/BioGRID) [PMID 9154825, 19064704, 26719337, 28510759]; MCM5 (IntAct/BioGRID) [PMID 22433841, 26719337, 28510759]; MCM6 (IntAct/BioGRID) [PMID 9154825, 10688190, 22433841, 26686640, 26719337, 28270517 and 1 more]; MCM7 (IntAct/BioGRID) [PMID 9154825, 10783164, 19064704, 26686640, 26719337, 28510759]; MHP1 (IntAct) [PMID 17559233]; MKS1 (IntAct) [PMID 17559233]; NPR1 (IntAct) [PMID 17559233]; ORC1 (BioGRID) [PMID 11168584, 26719337]; ORC2 (BioGRID) [PMID 11168584, 26719337]; ORC3 (BioGRID) [PMID 26719337].
MCM10 interacts with ORC4 (BioGRID) [PMID 26719337]; ORC5 (BioGRID) [PMID 26719337]; PEF1 (IntAct) [PMID 17559233]; PTK1 (IntAct) [PMID 17559233]; PTK2 (IntAct) [PMID 17559233]; RAI1 (IntAct) [PMID 17559233]; RBL2 (IntAct) [PMID 17559233]; RCN2 (IntAct) [PMID 17559233]; ROD1 (IntAct) [PMID 17559233]; RPS3 (IntAct) [PMID 17559233]; SAP1 (IntAct) [PMID 17559233]; SLX4 (IntAct) [PMID 17559233]; SND1 (IntAct) [PMID 17559233]; SNT1 (IntAct) [PMID 17559233]; SSA1 (IntAct) [PMID 17559233, 19536198]; SSA2 (IntAct) [PMID 17559233, 19536198]; SYT1 (IntAct) [PMID 17559233]; UTP6 (IntAct) [PMID 17559233]; XBP1 (IntAct) [PMID 17559233].